Infantile uterus
Homo sapiens, Enrichr library DisGeNET

Set type: genes associated with a disease
Resource: https://www.disgenet.org

Genes (36):
PROKR2, WNT4, SPRY4, CYP17A1, DCAF17, KISS1R, GNRHR, FGFR1, STRA6, ESR1, TACR3, CHD7, HCCS, PROK2, B3GLCT, TAC3, ANOS1, CLPP, NSMF, GNRH1, NIN, WDR11, FOXL2, KISS1, BMP15,
FGF17, CYP11B1, DHH, BMPR1B, HS6ST1, LARS2, IRF6, FIGLA, FGF8, DUSP6, CYB5A
